Organism: Nakaseomyces glabratus CBS 138
Source: Gene Ontology annotations
Aspect: molecular function
Evidence codes: IEA electronic annotation

Genes annotated directly (1):
- CAGL0A03718g: enables, IEA

GO term: clathrin light chain binding
Binding to a clathrin light chain.
Identifier: GO:0032051
Parent terms: is a clathrin binding
